microRNA set: GO0015758 glucose transport
Species: Rattus norvegicus
Database: miEAA, miRWalk GO mature

microRNAs (4):
- rno-miR-124-3p
- rno-miR-133a-3p
- rno-miR-133b-3p
- rno-miR-290
